Organism: Homo sapiens
Source: Harmonizome dataset GeneRIF Biological Term Annotations
Set type: biological term
Association: gene-biological term associations from literature-supported statements describing functions of genes
Measurement: association by literature curation

Genes (219):
CXCL8, GJB1, ATF3, APC, GAP43, BAG1, MYOC, HDAC3, CYP1A2, ISCU, MMP9, LOX, ABCA1, NRAS, APEX1, ABCB4, SCN9A, VWF, MKNK1, NR1I3, ATXN3, MCOLN2, NAT2, CNR2, TLR4,
TRPM8, HSF1, ADAMTS1, SERPINE1, KCNH2, CFTR, MLNR, ARG1, GH1, OBP2A, DEFB1, HSD11B1, ST14, ABCC6, MAPT, BAK1, CHUK, PLN, SMPD3, RAB3GAP2, SUMO1, THRA, IL18, YWHAG, CRYAA,
PGRMC1, GLRA1, JAK2, CFL1, TRPA1, HSPB1, THRB, AHR, UNG, FXN, IAPP, MTOR, PECAM1, ORAI3, TRAF6, NFE2L2, APP, HSPA9, UMOD, FFAR3, F3, PEA15, GAPDH, CALM1, GLA,
ITGB5, TF, ALK, ABCB9, F13A1, FYN, DICER1, CBS, TRIB1, CCNB1, CDK1, SNCA, DHDH, SOCS3, HSD11B2, CYP2A6, CYP2D6, RPA1, STAT3, CYP2B6, HRAS, PTBP1, NOS2, UGT1A7, CCR7,
MMP2, CSK, CRYGD, LGALS4, SOD1, TGFB3, HPGD, MAP2K1, SLC3A2, CAPN2, CSNK2A1, LGALS8, P2RX7, SERPINI1, KDM3A, PDLIM7, MED25, MCL1, AVPR2, CD44, GSTM1, GPR55, KLK7, TXN, PXN,
TRPV1, PPIA, CLCN1, PRNP, REG4, ERO1A, RUNX1T1, ACLY, DNM1, PRKCE, NF1, MDM2, SCLY, RHO, SOCS1, GNRHR, PDIA2, TNS2, VCP, PARP1, ADAM17, TP53, RUNX1, PIN1, FN1,
UGT1A10, IL6, CDKN1B, GDF15, HRH3, IL4, MAP2K2, CCKBR, TNFRSF12A, HSPB6, FGF2, GSK3B, TP63, FASLG, AIMP2, TNFSF12, CYP1B1, POLB, HNF4A, CASP3, APOA1, IL13, OPRK1, CHRM3, HBP1,
BAX, MAPK1, CMBL, NGF, CHRNA7, KCNC3, PFKFB4, ATP2A2, VCAM1, NAMPT, ADM, TNFRSF1A, UBB, TLR3, INS, ALB, NEIL1, UBE2V1, MYO1C, MAPK14, GCDH, GPBAR1, ABCB1, EDN1, FGA,
EGFR, APOH, CSRP3, UTRN, DNAJA1, CYP17A1, ERG, TGFB1, CASP7, USP33, VIPR1, ALKBH1, DDIT4, FFAR2, CDK2, PML, HMGB1, STAM2, MPO

Gene set: chemical
